# Normal cell, Kidney

Organism: Homo sapiens
Source: CellMarker 2.0
Tissue: Kidney
Condition: normal

Marker genes (13):
- BAP1 (BRCA1 associated deubiquitinase 1): experiment (PMID 34767027)
- CDKN2A (cyclin dependent kinase inhibitor 2A): experiment (PMID 32879414)
- CDKN2B (cyclin dependent kinase inhibitor 2B): experiment (PMID 32879414)
- COL4A1 (collagen type IV alpha 1 chain): experiment (PMID 35076391)
- COL4A2 (collagen type IV alpha 2 chain): experiment (PMID 35076391)
- FLCN (folliculin): experiment (PMID 34767027)
- LAMA5 (laminin subunit alpha 5): experiment (PMID 35076391)
- LAMB1 (laminin subunit beta 1): experiment (PMID 35076391)
- LAMB2 (laminin subunit beta 2): experiment (PMID 35076391)
- LAMC1 (laminin subunit gamma 1): experiment (PMID 35076391)
- MITF P: experiment (PMID 34767027)
- PAX8 (paired box 8): experiment (PMID 35076391)
- VHL (von Hippel-Lindau tumor suppressor): experiment (PMID 34767027)

Papers: Adverse histology, homozygous loss of CDKN2A/B, and complex genomic alterations in locally advanced/metastatic renal mucinous tubular and spindle cell carcinoma. Modern pathology : an official journal of the United States and Canadian Academy 2020 (PMID 32879414) | Assessment of Risk of Hereditary Predisposition in Patients With Melanoma and/or Mesothelioma and Renal Neoplasia. JAMA network open 2021 (PMID 34767027) | Kidney organoids recapitulate human basement membrane assembly in health and disease. eLife 2022 (PMID 35076391)
